Organism: Homo sapiens
Source: Harmonizome dataset GeneRIF Biological Term Annotations
Set type: biological term
Association: gene-biological term associations from literature-supported statements describing functions of genes
Measurement: association by literature curation

Genes (15):
ADRA2A, APOA5, CRHR1, CYP2C19, CYP2C9, CYP2D6, CYP4F2, ESR1, HTR2C, MTHFR, SLC6A3, SLCO1B1, TGFBR3, TPMT, VKORC1

Gene list: pharmacogenetics
